ZNF273 (zinc finger protein 273)
Homo sapiens, ChEA3 tissue library, hematopoietic

Content: genes co-expressed with the factor in samples of this tissue

Co-expressed genes (300):
TRMT9B, IGHVII-30-43, ATP10B, GSDMA, FAM228B, SAG, FAM221A, ABCA9, ZBTB8B, ERBB2, SYTL2, SCART1, MRPS5, RP11-111M22.2, ZNF8, DAPK2, RP11-570L14.1, C4orf36, SCD5, CYP27C1, RP11-606M12.1, EFCAB3, CFAP54, GPR157, ACOT11,
NME7, CSPG4P12, RP11-153I24.5, ZNF471, CDC20B, NR1I3, SHCBP1L, SLC35E3, TNFRSF9, TLCD2, FRRS1L, RP11-551L14.4, RP11-536C10.3, VGLL3, RP11-286N22.8, AC156455.2, ARHGAP28, RP1-27O5.3, CFAP221, ADAMTSL3, MIPOL1, CYP46A1, RBFA, EVI5, PATE2,
RPAP2, LINC02898, TRIM73, CHST12, HYAL4, TMEM212, UNC80, AMN1, CNDP1, CYP3A5, RPL3L, GRIK2, SLC14A2, ZNF519, CCDC90B, ZNF554, MYO15A, RIMS2, EMP2, TRAJ11, TRAV16, INTU, RP11-325O24.2, COL9A1, TMEM192,
MEIKIN, RP4-799G3.1, TMPOP1, TMEM256P2, KIAA1328, PEX26, MYORG, C2orf81, AC008072.1, SLC25A53, TSPAN10, FRK, PKNOX1, CDKL5, SBSPON, CCDC30, PRMT8, TPD52L1, RPL5P2, LTO1, RDH16, CHAF1B, TEX9, NEGR1, GJC1,
PCDHA4, WDPCP, C2orf92, FBXO48, OR7D2, ZNF37A, PCDHB1, RP11-624J6.2, CYB5R4, CYP2F1, C8orf34, MOBP, SSTR2, PNLIPRP1, TRBV7-9, PLPP2, ZFR2, KCNJ6, HCAR1, WTIP, OPRD1, GEMIN6, AL023806.1, RHBG, TNFRSF19,
TMEM266, EYA4, MPLKIP, ENPP7P6, SLC16A10, RP11-333E13.4, CPT1C, MGAT4C, ETFBKMT, ZNF716, ZNF793, MPV17L, SHISA9, DACT3, ZNF486, TOGARAM2, FGF1, KB-1980E6.2, ADGRF1, KCNJ5, ZNF571, STOML1, ADAMTS4, CP, ABHD1,
ZNF556, RP11-177B4.1, SLC25A45, GREB1, CACNA1A, CA5A, ELAVL2, HAMP, EFCAB5, KLRD1, LIMK1, DENND2A, DISP2, INSL6, NEB, SLC19A3, FGF13, KCNH6, SPATA6L, AACS, IL10, ZNF429, SUMF1, FBXL16, RP11-217O12.1,
ZSWIM1, RP11-44D5.1, ZC3H11D, ECT2L, CH17-60O17.11, IGHVII-44-2D, PDE6A, TIPE3, HELB, HYPK, AC005086.3, CNKSR3, STEEP1, ZC3H12D, HSD17B2, ADGRD2, AXIN2, KIF6, XPNPEP3, BCAS4, ABCC9, DHFR2, TRIM72, PGGT1BP1, NUDT9,
CATSPERG, RILPL1, BICRA, RPH3A, PRKN, ZNF382, MAPK13, ZNF396, PKD1L2, USP44, PTPN14, SMIM12, FBXO15, NOPCHAP1, RPS6KA5, SOX13, ARMC9, PDP2, FBXO27, CTB-167G5.6, TRABD2A, EIF4EP1, FGF5, SCN3B, BCL2L15,
AP4S1, WFDC1, MDS2, CYP4F11, ATCAY, COLEC12, USHBP1, FOXL2NB, CEACAMP3, CHST9, ASPA, CYP2C9, TPH2, TATDN3, PCDHA10, ACTG1P9, KIF3A, RP5-1000K24.2, RP11-252A24.2, ZNF70, SLC22A25, SYT12, FAM47E-STBD1, TSLIG3C, TMEM120B,
RP11-38O23.4, MGP, CIMIP5, RP11-347J14.4, GIN1, TYRO3, OR8I2, FAM110D, TRIML2, CHST6, CATIP, ZNF383, IFT22, RP11-1348G14.1, FAM153A, TPTE2P2, CHST5, AP006285.1, AP006285.2, GNRHR2, RP11-687F6.4, PDE4C, HINFP, ADGRG2, IDNK,
HNRNPA1P54, HMGN1P37, PIGP, CREG2, DOCK8-AS1, BNIP3P28, KCNA7, PTGES3P4, RPP14, IL21, CPAMD8, TRPM6, NECTIN4-AS1, FBLIM1, SPIRE2, SERPINA10, SLITRK2, TTLL1, BEST1, SLC60A2, CLCN5, TFPI, REPS2, CIROZ, TSHZ2
